Organism: Homo sapiens
Source: ChEA3 tissue library, urinary
Content: genes co-expressed with the factor in samples of this tissue

Co-expressed genes (300):
PPM1AP1, RPS15AP36, CKLF-CMTM1, TOR1B, PPAN-P2RY11, RP11-561B11.2, FAM168B, RP11-395C3.1, IGLV5-52, E2F7, CTD-2319I12.3, GS1-393G12.13, SMCO2, RP11-175P19.2, SENP3-EIF4A1, ASB1, FLNA, SMIM13, SEC24C, RPL21P110, RPL29P19, TAF6, GANAB, SMIM17, POFUT1,
SLC39A7, CMTM1, RAB41, ERLIN1, RP11-121C6.4, GPR107, RP11-178L8.4, DUSP5P1, STAC, RPL38P4, APMAP, RP11-496I2.5, VKORC1L1, USP32P3, ELFN2, OPN1SW, CNTNAP1, RP11-564P9.1, TSSK5P, HNRNPCP1, RP5-874C20.7, YWHAG, YKT6, RP11-540B6.2, CTBP2P4,
C11orf68, RP11-38J22.2, RPSAP9, TAS2R5, CTC-308K20.3, DDOST, AC009237.17, AC009238.7, TPD52L2, AC114776.1, RP11-153F5.3, GNB1, RP11-463D19.2, QSOX2, MYBL1, LOXL2, ANKRD52, PRPF38AP2, RAB35, RPL34P22, CATSPERQ, CANT1, BORCS8-MEF2B, NCEH1, RECQL,
DDX31, RP11-381E24.1, EIF3LP1, SLC35F2, TM9SF4, RP11-411B6.6, PFKP, JPT2, MTCL3, CEP55, MYL12BP1, GPR45, ZNF285BP, NIPA1, KCNV2, RPS4XP1, TWF1P1, LL0XNC01-116E7.4, CH507-210P18.3, RP1-212G6.4, TMEM14DP, TGFB2, GPRIN1, WBP1LP8, CTD-2290P7.1,
YME1L1P1, PTPN11, RP11-507K13.4, AC136352.2, SND1, LRRC20, ERGIC1, SRP68P2, SLC25A38P1, RP11-436P7.2, RP11-565J7.1, LL0XNC01-240C2.1, RP11-124D9.1, RP11-566F5.2, AC019129.1, CD99L2, CALU, CHST3, OR7E163P, VN1R108P, FANCD2P2, CTC-535M15.1, KB-67B5.12, VTI1BP2, RPL7AP71,
RPL15P3, RP11-12D24.6, EIF4H, TMEM185A, AC087650.1, KRT18P65, QRSL1P2, STBD1, RP11-160C18.5, CHCHD2P9, FGFR3P6, AC005682.6, ACTG1P13, DRAP1, RPSAP65, RP11-15H20.2, IFIT1P1, RP11-170L3.5, HSFY3P, DADB-127H9.10, LL0XNC01-116E7.1, CORO1C, TERF1P5, ZNF680P1, NCS1,
AC009238.8, XRCC6P3, RP11-757H14.2, NDST1, LPAR4, SCRN1, PFKFB4, SH2D5, AC004967.7, ZDHHC7, POTEA, HMGN4, ABL1, RAET1K, EPDR1, SLC25A5P3, RPL9P28, GTF2H4, MYH9, SEC61A1, RP11-535M15.2, RPL37AP1, SLC35B2, RUMY3, RP11-317N8.4,
PSMD2, LMAN1, RP11-460N20.7, RP11-478B9.3, RPS7P12, HNRNPA1P27, GFRA1, METTL13, RP11-26J3.4, TRAF2, MAPKAP1, SNPH, RP11-15P13.1, CALR, GTF3C4, DPY19L2P5, FOXE3, CDH2, FLNC, PPP1R26, ZNF519P3, AL022345.7, AC084219.2, FAM219A, EEF1A1P19,
RP11-598P20.3, RAD21L1, PDIA4, RPL12P4, GLIPR1, RP11-49C9.2, CHRNA10, DAPK3, PLOD1, ACTL7A, AC009237.16, COLGALT1, NDOR1, CTD-2272G21.2, AJUBA, PIP5K1P2, VDAC1P1, RBMXP2, BICD1P1, ITGB1, RACGAP1, KHSRPP1, HNRNPA1P32, RPS2P35, PVR,
RP11-249L21.4, WBP1LP2, RP11-157D18.2, LRRC42, GXYLT1, RIC8A, DHX38, RP11-187C18.3, LRRN4, NUTM2HP, C17orf100, SALL1P1, UCN2, HNRNPABP1, CLSTN1, PTGFRN, GNA12, RINT1, UBQLN1, DCAF13P3, BTG4, CYCSP24, PCDHA14, ATG9A, P4HB,
SYDE1, OSTCP2, LRP12, RP11-420K14.1, PCMTD1P2, SLC71A2, AC002519.6, MAPK11, TVP23C-CDRT4, IKBIP, GS1-259H13.7, OCRL, MKI67P1, PTGES3L-AARSD1, AP2M1, SHOX2, TNFRSF10B, RP11-73M18.2, RP11-49I11.3, SH3BP4, RP11-536C10.12, RPN2, HIRA, FUCA2, TPX2,
RP11-351I21.7, RP11-411G2.1, SREBF2, IRAK1, ARMCX6, NEK6, RPL7P21, MAPRE1, RGS20, EDEM2, IFNA20P, ZPR1, ZNF734P, KRT79, TFE3, TRIM36, C11orf24, PLOD3, TMEM178B, AC090945.1, PTPDC1, CKAP2L, SBK2, MAP4, TCFL5

Transcription factor: HSFX1 (heat shock transcription factor family, X-linked 1)
